Gene list: PMC9006169-Table1.XLSX-Univariate Cox regression-Up Regulated Genes In RRA Analysis
Species: Homo sapiens
Database: Enrichr library Rummagene signatures
Study: PMC9006169
Set type: gene sets mined from supplementary tables of open-access papers
Resource: https://rummagene.com/

Labelled up (62):
ALX1 ARNT2 ARPC1B BACE2 BAMBI BBS12 BCL2A1 CHST11 CTSB DUSP4 EDNRB EMP3 ETV5 FOSL1 GJB1 GMPR GPM6B GPR143 GPR19 KCNN2 LGALS3BP MARCKSL1 MIA MLANA MLPH
MMP1 MOK MYO5A NABP1 NFKBIE NPL OSTM1 PHACTR1 PHLDA1 PLAT PLOD3 PLP1 PMEL QPCT RAB27A RAB32 RGS1 RGS20 RTP4 S100A8 S100A9 S100B SERPINE2 SLC25A33 SLC45A2
SNCA SNX10 SOX10 STARD3NL STXBP1 TIGAR TMEM140 TRIB2 TUBB4A TYR UPP1 WIPI1
